Organism: Homo sapiens
Source: Harmonizome dataset DisGeNET Gene-Disease Associations
Set type: disease
Association: gene-disease associations curated from genetic association studies
Measurement: genetic association by data aggregation from genome-wide association and other genetic association studies

Genes (14):
- ALDH2 (aldehyde dehydrogenase 2 family member)
- ATP10D (ATPase phospholipid transporting 10D (putative))
- CASP8AP2 (caspase 8 associated protein 2)
- EGR1 (early growth response 1)
- IL6 (interleukin 6)
- PIK3CA (phosphatidylinositol-4,5-bisphosphate 3-kinase catalytic subunit alpha)
- PIK3CB (phosphatidylinositol-4,5-bisphosphate 3-kinase catalytic subunit beta)
- PIK3CD (phosphatidylinositol-4,5-bisphosphate 3-kinase catalytic subunit delta)
- PIK3CG (phosphatidylinositol-4,5-bisphosphate 3-kinase catalytic subunit gamma)
- PTH (parathyroid hormone)
- PTHLH (parathyroid hormone like hormone)
- RNLS (renalase, FAD dependent amine oxidase)
- TNF (tumor necrosis factor)
- TNFRSF11B (TNF receptor superfamily member 11b)

Set: Vascular Stenosis
a stricture or occlusion of a lumen of vascular tissue (Mammalian Phenotype Ontology, MP_0005412)
Link: https://www.disgenet.org/browser/0/1/0/C0679403
